Organism: Homo sapiens
Source: miEAA, miRPathDB GO Biological process mature

microRNAs (1):
hsa-miR-155-5p

microRNA set: short-chain fatty acid metabolic process
